Naegleria pringsheimi: curated Gene Ontology annotations
Source: UniProt-GOA
Evidence codes: ISS sequence or structural similarity

ATP hydrolysis activity (molecular function, GO:0016887)
- ACT1 (Actin-1): enables, ISS

GTPase activity (molecular function, GO:0003924)
- TUBA13 (Tubulin alpha-13 chain): enables, ISS
- TUBA6 (Tubulin alpha-6 chain): enables, ISS
